messenger ribonucleoprotein complex (GO:1990124)
Caenorhabditis elegans, WormEnrichr library Coexpression Predicted GO Cellular Component 2018

Set type: genes predicted for the term from their co-expression with genes already linked to it

Genes (176):
cye-1, cgh-1, smc-6, ctns-1, cul-3, gld-4, cpb-1, rcor-1, egg-4, atx-3, ppw-1, gld-3, rme-2, ifet-1, cyb-2.2, cas-2, sec-31, rec-8, ced-3, puf-8, gld-1, polh-1, cec-10, aka-1, edc-3,
meg-4, pgl-2, hcp-4, parp-1, ufd-3, gls-1, M116.5, snpc-1.2, pqn-59, F52B5.2, par-4, mcm-2, glh-2, ntl-2.2, lip-1, gtbp-1, htp-1, mre-11, tdc-1, lin-41, wdr-5.3, hxk-1, ima-1, spn-4, psme-4,
aptf-3, nse-1, spd-2, kca-1, natc-1, nasp-2, drp-1, uba-1, mes-1, asb-1, vha-7, wip-1, acs-4, rpn-9, pos-1, tbc-2, klp-19, fsn-1, wago-1, rpt-1, gpd-1, dsb-1, mex-6, zyg-12, ptc-1,
glh-3, sel-5, mex-5, cyld-1, meg-1, ima-2, gpd-4, rde-3, nfx-1, usip-1, sumv-1, obr-4, oma-2, F26F2.7, sdha-2, rnp-8, hsp-1, plk-2, him-6, dro-1, car-1, eif-2A, mut-7, T24C4.5, nmy-2,
sep-1, F44E7.4, dgtr-1, zim-3, syp-4, sip-1, dab-1, cdc-48.1, lst-4, cdc-48.2, rpn-2, hmg-12, pie-1, clk-2, mex-1, glp-1, wrn-1, nish-1, cdt-2, abi-1, zyg-9, hop-1, meg-2, pold-1, chl-1,
acly-2, cpar-1, gla-3, rad-54.L, usp28, dna-2, imb-3, ppfr-4, rpl-11.1, sart-3, plk-1, efa-6, mrp-4, wee-1.3, egg-5, daf-18, puf-5, hrde-1, rga-3, rtel-1, F25G6.9, rpn-5, such-1, T12C9.7, vbh-1,
prg-1, neg-1, cpb-3, K04C1.5, exo-3, T05H10.1, gld-2, rpn-1, orc-1, deps-1, cdc-25.1, gon-14, mei-2, npp-9, him-3, num-1, zyg-11, csr-1, tpxl-1, hcp-1, vps-35, spe-44, asfl-1, nse-4, cyb-2.1,
ubxn-3
